Organism: Homo sapiens
Source: Probes & Drugs

Targets (31):
- HTR1D (5-hydroxytryptamine receptor 1D): biochemical pActivity 9.15
- HRH3 (histamine receptor H3): biochemical pActivity 5.16
- ADRA2C (adrenoceptor alpha 2C): agonist; biochemical pActivity 7.1
- FTL (ferritin light chain): biochemical pActivity 4.5
- CHRM1 (cholinergic receptor muscarinic 1): biochemical pActivity 4.84
- CYP2D6 (cytochrome P450 family 2 subfamily D member 6 (gene/pseudogene)): biochemical pActivity 4.95
- DRD3 (dopamine receptor D3): biochemical pActivity 5.41
- MAPT (microtubule associated protein tau): biochemical pActivity 4.4
- HTR1A (5-hydroxytryptamine receptor 1A): biochemical pActivity 6.89; cellular pActivity 7.75
- KCNH2 (potassium voltage-gated channel subfamily H member 2): biochemical pActivity 5.28
- TP53 (tumor protein p53): biochemical pActivity 5.5
- TAAR4: agonist
- HTR1B (5-hydroxytryptamine receptor 1B): biochemical pActivity 7.87
- CYP3A4 (cytochrome P450 family 3 subfamily A member 4): biochemical pActivity 4.4
- PMP22 (peripheral myelin protein 22): biochemical pActivity 4.07
- HTR2A (5-hydroxytryptamine receptor 2A): biochemical pActivity 5.46; cellular pActivity 6.66
- ADRA1B (adrenoceptor alpha 1B): biochemical pActivity 6.24
- ADRA2A (adrenoceptor alpha 2A): agonist, partial agonist; biochemical pActivity 7.85; cellular pActivity 7.21
- DRD2 (dopamine receptor D2): biochemical pActivity 4.82
- OPRK1 (opioid receptor kappa 1): biochemical pActivity 4.7
- CHRM3 (cholinergic receptor muscarinic 3): biochemical pActivity 5.0
- ADRA1D (adrenoceptor alpha 1D): biochemical pActivity 6.24
- ADRA2B (adrenoceptor alpha 2B): agonist; biochemical pActivity 7.8
- HTR2B (5-hydroxytryptamine receptor 2B): biochemical pActivity 5.81; cellular pActivity 5.93
- TSHR (thyroid stimulating hormone receptor): biochemical pActivity 5.1
- CHRM2 (cholinergic receptor muscarinic 2): cellular pActivity 4.92
- LMNA (lamin A/C): biochemical pActivity 5.1
- ATM (ATM serine/threonine kinase): biochemical pActivity 4.65
- BLM (BLM RecQ like helicase): biochemical pActivity 8.46
- ADRA1A (adrenoceptor alpha 1A): agonist, partial agonist; biochemical pActivity 6.47; cellular pActivity 9.08
- HTR2C (5-hydroxytryptamine receptor 2C): biochemical pActivity 5.0

Compound: XYLOMETAZOLINE
